AMPD1 (Homo sapiens): relations recorded in curated interaction databases

AMPD1 interacts with AMPD2 (IntAct/BioGRID) [PMID 32296183]; AMPD3 (IntAct/BioGRID) [PMID 32296183]; C1QTNF9 (IntAct/BioGRID) [PMID 23414517]; CAND1 (IntAct/BioGRID) [PMID 21145461]; COPS5 (IntAct/BioGRID) [PMID 21145461]; CUL1 (IntAct/BioGRID) [PMID 21145461]; CUL3 (IntAct/BioGRID) [PMID 21145461]; GABARAP (IntAct) [PMID 20562859]; GABARAPL1 (IntAct) [PMID 20562859]; HSPA8 (BioGRID) [PMID 32687490]; MAP1LC3A (IntAct) [PMID 20562859]; MAP1LC3B (IntAct) [PMID 20562859]; MYH2 (HPRD) [PMID 9730972]; NR3C1 (BioGRID) [PMID 31182584]; PHB1 (BioGRID) [PMID 27025967].